Organism: Homo sapiens
Source: Gene Ontology annotations
Aspect: biological process
Evidence codes: ISS sequence or structural similarity

Shown not to apply (2):
- BMPR1A (bone morphogenetic protein receptor type 1A): involved in, ISS
- ENG (endoglin): involved in, ISS

Further genes annotated to more specific terms (46):
ADCY10, ADRB1, ADRB2, AMBRA1, ATP5IF1, BNIP3, CAMK2A, CAMK2D, CAPN2, CFLAR, GATA4, GPR35, HAND2, HSPB6, JAK2, LTK, MDK, MIR106B, MIR133A1, MIR145, MIR16-1, MIR17, MIR195, MIR199A1, MIR19A,
MIR19B1, MIR20A, MIR21, MIR24-1, MIR30E, MIR320A, MIR34A, NFE2L2, NKX2-5, NOL3, NOTCH1, NRG1, NUPR1, PAX8, PDPK1, POU4F2, PPP1R10, PTPN1, SIRT4, SIRT5, SMAD4

GO term: regulation of cardiac muscle cell apoptotic process
Any process that modulates the rate or extent of cardiac cell apoptotic process, a form of programmed cell death induced by external or internal signals that trigger the activity of proteolytic caspases whose actions dismantle a cardiac muscle cell and result in its death.
Identifier: GO:0010665
Parent terms: is a regulation of striated muscle cell apoptotic process
Regulates: regulates cardiac muscle cell apoptotic process
Child terms with annotated genes: positive regulation of cardiac muscle cell apoptotic process (16); negative regulation of cardiac muscle cell apoptotic process (31)
